lactose catabolic process
Macaca mulatta, Gene Ontology annotations

The chemical reactions and pathways resulting in the breakdown of lactose, the disaccharide galactopyranosyl-glucose.

Identifier: GO:0005990
Synonyms: lactose breakdown; lactose catabolism; lactose degradation
Parent terms: is a lactose metabolic process; is a disaccharide catabolic process
Aspect: biological process
Evidence codes: IBA biological aspect of ancestor; IEA electronic annotation

Genes annotated directly (1):
- LCT (lactase): involved in, IBA; IEA
